Organism: Homo sapiens
Source: TransmiR v3, literature

Repressed microRNAs (1):
- hsa-mir-200c: PMID 25791170

Transcription factor: UBE2I (ubiquitin conjugating enzyme E2 I)
